# normal septation index in stationary phase

Organism: Schizosaccharomyces pombe
Source: PomBase single-locus phenotype annotations

A cell population phenotype in which the septation index is normal (i.e. indistinguishable from wild type) in a population in stationary phase. The septation index is the proportion of the population undergoing septation at any given time.

Genes whose perturbation gives this phenotype (1):
- cnb1 (calcineurin regulatory subunit B): cnb1delta (deletion, cell growth assay) PMID:23956092

Identifier: FYPO:0002810
Synonyms: normal septation index during stationary phase
Parent terms: is a normal septation index
